Organism: Homo sapiens
Source: ChEA3, GTEx co-expression library
Content: the 300 genes whose expression follows the factor's most closely across GTEx samples

Co-expressed genes (300):
YTHDC1, RICTOR, ZNF326, ATG2B, PRPF39, CCNT2, N4BP2L1, PAXBP1, MDM4, MARCHF6, ZC3H6, MRPS31P5, LRIG2, MBTD1, PHIP, RBM33, FMR1, RALGAPA1, SENP7, ZNF24, NAA16, ZNF708, CEP44, MFSD8, CEP95,
KLHL28, BAZ2B, PAN3, RPAIN, ARID4A, SP4, INO80D, ZNF721, KLHDC1, ZFP14, BCLAF1, DCAF16, CAPNS1, DIP2B, PHF3, ZNF529, ITPRID2, MORC3, DICER1, TNKS, FAM76B, CLK1, ARID4B, BRD10, ZCCHC8,
SFSWAP, PAXIP1-DT, ZBTB11, ANGEL2, THAP9-AS1, UBN2, TRIM33, OGA, SS18L1, PIKFYVE, AGO3, PCMTD2, PEX1, ZDHHC17, CDKN1B, MAP4K5, RIC8A, XRN1, TNKS2, ZNF451, ZNF638, HNRNPDL, NEDD8, RSRC2, KMT2C,
SPAG9, ARHGAP12, TRMT13, SRRM1, CARF, TSLIG2, NAA25, HAUS3, CPSF6, DOP1A, HPS4, CNOT2, STXBP3, MTF2, RC3H1, ABCA5, BRAF, NKTR, RBM25, HNRNPH3, THOC1, RBM26, U2SURP, SNF8, ZC3H11A,
KMT2E, TRA2A, TBC1D15, PHB1, GATAD2B, RBM5, FNTA, BPTF, UBXN4, RASA2, SIAH1, MAP3K2, USP30, MOB3B, WDR33, ZNF506, VPS54, RSBN1, KMT2A, FAM221A, FBXO3, TTC32, ING5, ZNF182, RIF1,
CREBZF, SEPSECS, C9orf72, P2RX7, MED23, AP2S1, SRSF11, STX16, FOXJ3, BRWD1, RPS6KB1, AKAP9, RUFY2, CTDSPL2, KIAA1328, MAP3K7, SENP5, TUT4, MON2, DIP2A, SGK3, ZBTB25, ZBTB37, PTAR1, TNRC6B,
WDR59, ZMYM6, TJAP1, NSD3, CAPZB, ELP2, ANKZF1, CREBRF, ODR4, ATXN7, LIN7C, RCOR3, GET3, ZNF706, COPS6, ZNF138, FNBP4, LMBRD1, RMP64, BACH2, POU2F1, EXOSC10, TRMT10B, POLR2E, SPAST,
ZRANB2, CNOT6L, ZNF254, MAU2, CCDC186, TSNARE1, UHRF2, ACVR2B, ZNF445, TMEM250, TSC1, PSTK, ZNF33A, MDN1, ZNF841, TUBB6, CHD6, LUC7L3, PELI2, ABHD17B, KPNA5, ANKRA2, FMNL2, EZH1, UBXN7,
CLN8, ZNF227, PPP1R3E, POLR2L, ELOVL7, SMC5, ATG12, TIMM22, YIPF4, STAG2, ANXA11, ATAD2B, LCOR, OFD1, RNF13, TXNDC16, NPHP3, KLF3-AS1, PPP4R3A, C21orf91, LINC00667, OST4, PAPOLG, ZNF510, SAE1,
RBM48, PRP4K, TBC1D12, RALGDS, KHDC4, BCLAF3, KDM6A, PRPF3, TMTC4, C14orf119, ATM, TENT2, LUZP1, SLC25A27, RAD51-AS1, ERCC5, RAB2B, EPC1, ZBTB44, ST18, RUFY3, THAP5, ROMO1, MAPK8, RBM39,
ZNF140, NSUN6, DDX51, SMIM12, MAPKAP1, KAT6A, R3HDM2, RLF, POGZ, WAC, ANKRD12, CLASRP, CRBN, DOLK, ZNF662, CENPC, CD63, SETD5, PPIC, MTMR10, TRPV1, AKIP1, ATG14, APRG1, FRS2,
CLDND1, NR1D2, ZNF791, SECISBP2, CHD2, TUBE1, MYSM1, MRNIP, DPH7, GPALPP1, TTC21B, TESK2, DCAF17, TARDBP, DMTF1, PNISR, ZNF652, TAF1D, RNPC3, YTHDC2, MRPL28, ATP5MF, TMEM128, ZNF566, ZNF536

Transcription factor: IKZF5 (IKAROS family zinc finger 5)
